# trans-L-3-hydroxyproline dehydratase activity

Organism: Xenopus tropicalis
Source: Gene Ontology annotations
Aspect: molecular function
Evidence codes: IEA electronic annotation

Catalysis of the reaction: trans-L-3-hydroxyproline = 1-pyrroline-2-carboxylate + H2O + H+.

Genes annotated directly (1):
- l3hypdh (L-3-hydroxyproline dehydratase (trans-)): enables, IEA

Identifier: GO:0050346
Parent terms: is a hydro-lyase activity
